developmental and epileptic encephalopathy 39
Homo sapiens, Rat Genome Database disease ontology annotations

A developmental and epileptic encephalopathy characterized by global developmental delay apparent in early infancy, early-onset seizures, hypotonia, poor motor function, and hypomyelination in the brain that has material basis in mutation in the SLC25A12 gene on chromosome 2q31.

Identifier: DOID:0080349
Synonyms: AGC1 deficiency; aspartate-glutamate carrier 1 deficiency; DEE39; early infantile epileptic encephalopathy 39; EIEE39; epileptic encephalopathy with global cerebral demyelination
Parent terms: is a early infantile epileptic encephalopathy; is a autosomal recessive disease; is a developmental and epileptic encephalopathy; is a mitochondrial metabolism disease; is a Hereditary Central Nervous System Demyelinating Diseases
Evidence codes: EXP inferred from experiment; IAGP association of genotype and phenotype; ISS sequence or structural similarity

Genes annotated directly (1):
- SLC25A12 (solute carrier family 25 member 12): EXP from CTD; IAGP from ClinVar; IAGP from OMIM; 5 more
